Relations of Homo sapiens ESRRA in curated interaction databases, through Pathway Commons

ESRRA interacts with ADH5 (IntAct/BioGRID) [PMID 21988832]; AHR (IntAct) [PMID 18509053]; ARL2 (BioGRID) [PMID 35831314]; ATF1 (BioGRID) [PMID 21988832]; ATXN1 (IntAct/BioGRID) [PMID 23275563]; BGN (IntAct) [PMID 15883644]; BRPF3 (BioGRID) [PMID 31753913]; C2CD5 (BioGRID) [PMID 22939629]; CD63 (IntAct) [PMID 15883644]; CIC (BioGRID) [PMID 29844126]; CUL3 (BioGRID) [PMID 35563538]; DEK (IntAct) [PMID 23071688]; DPP8 (BioGRID) [PMID 35831314]; DUT (BIND/BioGRID/HPRD) [PMID 15604093]; ESR1 (BioGRID/HPRD) [PMID 9058380, 9395481, 12522104, 23403292]; ESRRB (BioGRID) [PMID 33961781]; ESRRG (BIND/IntAct/BioGRID) [PMID 15604093, 17157980, 17488637, 18673300, 32296183, 33961781]; EXOSC6 (BIND/BioGRID) [PMID 15231747]; FAM9A (IntAct/BioGRID) [PMID 32296183]; FMO2 (BioGRID) [PMID 22242598]; FUS (IntAct/BioGRID) [PMID 21988832]; GYPB (IntAct/BioGRID) [PMID 28514442, 33961781]; HDAC5 (BioGRID) [PMID 33450359]; HDAC8 (BioGRID) [PMID 20484414]; HIF1A (IntAct/DIP/BioGRID) [PMID 18509053].
ESRRA interacts with HNRNPH1 (BioGRID) [PMID 26760575]; HTRA2 (IntAct/BioGRID) [PMID 31617661]; IL31 (IntAct) [PMID 33179750]; IMMP1L (IntAct/BioGRID) [PMID 31617661]; IMMP2L (IntAct/BioGRID) [PMID 31617661]; IPO13 (BioGRID) [PMID 22939629]; KAT2B (BioGRID) [PMID 20484414]; KDM2B (BioGRID) [PMID 33450359]; LYST (BioGRID/HPRD) [PMID 11984006]; MACF1 (BIND/BioGRID/HPRD) [PMID 15604093]; MAP2K5 (BioGRID) [PMID 21988832]; MEN1 (BioGRID) [PMID 35850772]; MTDH (BioGRID) [PMID 28627585]; NCOA1 (BIND/IntAct/BioGRID) [PMID 15337744, 15604093, 23975195]; NCOA2 (BioGRID) [PMID 19462000]; NCOA3 (BIND/BioGRID/HPRD) [PMID 10598588, 15604093, 19462000, 33450359]; NR0B1 (BIND/BioGRID/HPRD) [PMID 15604093]; NR0B2 (BIND/BioGRID) [PMID 15604093]; NRIP1 (BIND/BioGRID) [PMID 15604093, 16439465]; NSD1 (BioGRID) [PMID 23975195]; NXF1 (BioGRID) [PMID 21988832]; PIAS4 (IntAct/BioGRID) [PMID 18063693, 21988832]; PNRC2 (IntAct/HPRD) [PMID 11574675]; PPARG (BioGRID) [PMID 12522104]; PPARGC1A (BIND/IntAct/BioGRID) [PMID 12181319, 12522104, 15337744, 18063693, 18441008, 19462000 and 2 more].
ESRRA interacts with PPARGC1B (BioGRID) [PMID 33450359]; PRKCD (HPRD) [PMID 16024613]; PRKN (BioGRID) [PMID 21177257]; PROX1 (BIND/BioGRID/HPRD) [PMID 15604093]; PSMC5 (BIND/BioGRID) [PMID 15604093]; PTGES2 (BioGRID) [PMID 33961781]; REL (IntAct/BioGRID) [PMID 32296183]; RNF4 (IntAct/BioGRID) [PMID 32296183]; RXRA (BioGRID) [PMID 12522104]; SAE1 (IntAct) [PMID 18063693]; SIRT1 (BioGRID) [PMID 20484414, 33450359]; SMARCD3 (BioGRID) [PMID 14701856]; SP1 (BioGRID) [PMID 16439465]; STAU1 (BioGRID) [PMID 36232890]; STUB1 (BioGRID) [PMID 31907393]; SUMO1 (IntAct) [PMID 18063693]; SUMO2 (IntAct) [PMID 18063693]; SUMO3 (IntAct) [PMID 18063693]; TFAP4 (BioGRID) [PMID 19505873]; TGFB1 (BioGRID) [PMID 35069845]; TNNI2 (BIND/IntAct/BioGRID) [PMID 15604093, 32296183]; TRIM25 (BioGRID) [PMID 29117863]; UBA2 (IntAct) [PMID 18063693]; UBE2I (IntAct) [PMID 18063693]; WDR36 (BioGRID) [PMID 22939629].
ESRRA interacts with ZNF606 (BioGRID) [PMID 22939629].